Necrotizing Encephalopathy, Infantile Subacute, Of Leigh
Homo sapiens, Harmonizome dataset DisGeNET Gene-Disease Associations

Link: https://www.disgenet.org/browser/0/1/0/C2931891
Set type: disease
Association: gene-disease associations curated from genetic association studies
Measurement: genetic association by data aggregation from genome-wide association and other genetic association studies

Genes (36):
NDUFS4, COX10, GFM1, UQCRQ, PET100, NDUFV1, FARS2, IARS2, NDUFS8, TTC19, NARS2, COX15, NDUFS3, SDHA, PDHA1, SURF1, NDUFS7, NDUFA1, NDUFA2, SUCLG1, NDUFA12, BCS1L, NDUFS1, LRPPRC, SLC19A3,
SCO2, TACO1, ETHE1, NDUFV2, PTCD3, PET117, SUCLA2, FOXRED1, GFM2, NDUFA10, NDUFA9
